Organism: Homo sapiens
Source: Harmonizome dataset HMDB Metabolites of Enzymes
Set type: metabolite
Association: protein-metabolite associations by manual literature curation
Measurement: association by literature curation

Genes (34):
- APOA1 (apolipoprotein A1)
- APOA4 (apolipoprotein A4)
- APOA5 (apolipoprotein A5)
- APOB (apolipoprotein B)
- APOC3 (apolipoprotein C3)
- APOE (apolipoprotein E)
- CD36 (CD36 molecule (CD36 blood group))
- CEL (carboxyl ester lipase)
- CES1 (carboxylesterase 1)
- CETP (cholesteryl ester transfer protein)
- CPT1A (carnitine palmitoyltransferase 1A)
- CPT1B (carnitine palmitoyltransferase 1B)
- CPT2 (carnitine palmitoyltransferase 2)
- DGAT1 (diacylglycerol O-acyltransferase 1)
- DGAT2 (diacylglycerol O-acyltransferase 2)
- LIPA (lipase A, lysosomal acid type)
- LIPC (lipase C, hepatic type)
- LIPE (lipase E, hormone sensitive type)
- LIPF (lipase F, gastric type)
- LIPG (lipase G, endothelial type)
- LPL (lipoprotein lipase)
- MGLL (monoglyceride lipase)
- MOGAT1 (monoacylglycerol O-acyltransferase 1)
- MOGAT2 (monoacylglycerol O-acyltransferase 2)
- MOGAT3 (monoacylglycerol O-acyltransferase 3)
- MTTP (microsomal triglyceride transfer protein)
- P4HB (prolyl 4-hydroxylase subunit beta)
- PLB1 (phospholipase B1)
- PNLIP (pancreatic lipase)
- PNLIPRP1 (pancreatic lipase related protein 1)
- PNLIPRP2 (pancreatic lipase related protein 2 (gene/pseudogene))
- PNPLA3 (patatin like domain 3, 1-acylglycerol-3-phosphate O-acyltransferase)
- PNPLA4 (patatin like domain 4, phospholipase and triacylglycerol lipase)
- SLC27A1 (solute carrier family 27 member 1)

Set: TG(24:0/20:5(5Z,8Z,11Z,14Z,17Z)/20:4(8Z,11Z,14Z,17Z))
Link: http://www.hmdb.ca/metabolites/HMDB47648
